Organism: Homo sapiens
Source: Harmonizome dataset GO Biological Process Annotations 2015
Set type: biological process

Genes (12):
PLIN5, ABHD5, CIDEA, PPARA, APOC4, LPL, PNPLA2, OSBPL11, PPARG, FITM2, FITM1, OSBPL8

Gene list: regulation of sequestering of triglyceride
Any process that modulates the rate, frequency or extent of sequestering of triglyceride. Triglyceride sequestration is the process of binding or confining any triester of glycerol such that it is separated from other components of a biological system. (Gene Ontology, GO_0010889)
Link: http://amigo.geneontology.org/amigo/term/GO:0010889
